Organism: Homo sapiens
Source: HumanCyc, ConsensusPathDB

Genes (20):
PLCB4, PLCZ1, PLCH1, PLCD4, PLCD1, PIP4P2, TMEM216, PIP4P1, PIP4K2A, PLCG2, PIP4K2C, PLCG1, PLCD3, PLCE1, PLCB2, MTMR3, PLCB3, MTMR14, PLCB1, PLCH2

Pathway: D-myo-inositol-5-phosphate metabolism
